Organism: Homo sapiens
Source: Human Phenotype Ontology gene annotations

Genes with this phenotype in their diseases (1):
- TRPV4 (transient receptor potential cation channel subfamily V member 4): Spondylometaphyseal dysplasia, Kozlowski type (ORPHA:93314, occasional)

Further genes annotated to more specific terms (4):
- AEBP1 (AE binding protein 1)
- CANT1 (calcium activated nucleotidase 1)
- POR (cytochrome p450 oxidoreductase)
- SCARF2 (scavenger receptor class F member 2)

Phenotype: Abnormality of the radioulnar joints
Identifier: HP:0003059
Parent terms: is a Abnormal forearm morphology
Child terms with annotated genes: Radioulnar dislocation (3); Radioulnar subluxation (1)
